cell fate specification
Gallus gallus, Gene Ontology annotations

The cellular developmental process involved in cell fate commitment in which the cell is designated to follow a developmental path, unless they receive extrinsic cues that direct an alternative fate.

Identifier: GO:0001708
Parent terms: is a cellular developmental process; part of cell fate commitment
Child terms with annotated genes: endodermal cell fate specification (1); mesodermal cell fate specification (1); glial cell fate specification (1); muscle cell fate specification (2); neuron fate specification (10); stem cell fate specification (2); cell fate specification involved in pattern specification (1); endothelial cell fate specification (2)
Aspect: biological process
Evidence codes: IBA biological aspect of ancestor

Genes annotated directly: involved in, IBA (20):
- A0A8V0ZIL0
- APC (APC, WNT signaling pathway regulator)
- APC2 (APC2, WNT signaling pathway regulator)
- DHH (desert hedgehog)
- IHH (indian hedgehog)
- MGA (MAX dimerization protein MGA)
- SHH (sonic hedgehog)
- TBR1 (T-box, brain, 1)
- TBX1 (T-box 1)
- TBX15 (T-box transcription factor 15)
- TBX18 (T-box transcription factor 18)
- TBX19 (T-box transcription factor 19)
- TBX2 (T-box transcription factor 2)
- TBX20 (T-box 20)
- TBX21 (T-box transcription factor 21)
- TBX22 (T-box 22)
- TBX3 (T-box transcription factor 3)
- TBX5 (T-box 5)
- TBX6 (MGA, MAX dimerization protein)
- TBXT (T-box transcription factor T)

Further genes annotated to more specific terms (18):
ASCL1, DLL1, EOMES, GSC, HOXA11, ISL1, ISL2, LMO4, MNR2, MNX1, MYL2, OLIG2, P02610, POU3F2, POU4F1, PRDM12, RBPJ, SOX9
